Organism: Saccharomyces cerevisiae S288C
Source: Gene Ontology annotations
Aspect: cellular component
Evidence codes: IPI physical interaction; NAS non-traceable author statement

Genes annotated directly (4):
- HOF1 (formin-binding protein HOF1): part of, IPI with SHO1 PMID:22623719; IPI with CYK3 PMID:22623719; IPI with INN1 PMID:22623719; NAS PMID:22623719
- INN1 (Inn1p): part of, IPI with SHO1 PMID:22623719; IPI with CYK3 PMID:22623719; IPI with HOF1 PMID:22623719; NAS PMID:22623719
- SHO1 (osmosensor SHO1): part of, IPI with CYK3 PMID:22623719; IPI with PBS2 PMID:22623719; IPI with HOF1 PMID:22623719; IPI with INN1 PMID:22623719; 1 more
- CYK3 (Cyk3p): part of, IPI with SHO1 PMID:22623719; IPI with HOF1 PMID:22623719; IPI with INN1 PMID:22623719; NAS PMID:22623719

GO term: HICS complex
A multisubunit complex involved in cytokinesis. In the yeast Saccharomyces cerevisiae this complex consists of Sho1p, Hof1p, Inn1p and Cyk3p proteins.
Identifier: GO:0044697
Parent terms: is a protein-containing complex
